ZNF501 human tf ARCHS4 coexpression
Homo sapiens, Enrichr library ARCHS4 TFs Coexp

Set type: genes whose expression correlates most with the named gene across public RNA-seq samples
Resource: http://amp.pharm.mssm.edu/archs4

Genes (299):
RP11-195B21.3, SLC35A5, BCCIP, RAD50, RMND1, VMP1, EIF1B, SLC16A14, ZNF677, MAPK8, SGCB, MYEF2, SLITRK2, ACTR6, AC093642.5, ID4, BP-2171C21.2, DAZL, ZNF518A, EXOC1, TMEM270, LUZP4, GPR19, HACE1, TTC3,
TAF1B, CLCN3P1, RNF17, KCNE2, ZNF770, RSPRY1, RP1-121G13.3, CTD-2542C24.14, RPS20P15, RBBP4, TMEM150C, IDO2, TRPV3, MORF4L1, STX19, RP11-158M2.6, SMARCE1, ASPA, RIMKLB, SRI, SLC35A1, RP3-399J4.4, CETN3, ANKRD7, BTNL2,
MARK2P4, CFAP68, THAP10, TMEM167B, DMRT1, SYT14, TUBA1A, TMEM108, MBD5, HS6ST2, TUBB2BP1, CHMP5, TMEM213, DCAF4L2, ZFP2, PSPN, GYG2P1, PIK3C3, RPL5P15, ILDR2, DHX29, FIBIN, MTF2, RP11-927P21.8, TCAM1P,
BRDT, PTBP2, UBTD2, ZNF815P, ZNF813, LRRC42, ENKUR, SNTG1, ABRAXAS1, INTS12, RP11-535M15.2, ZNF649, GIP, PTP4A1, AC008565.1, RP11-10L12.1, PCYOX1, RNF144A, RFPL4B, GPHA2, SC22CB-1E7.1, TPTE2P3, NAP1L5, KRT17P7, BNIP3P17,
TBCE, RP11-662B19.1, GUSBP1, RP1-149A16.16, RP11-613H2.2, PHB1P19, IFT38, BMPR1A, AL365202.1, TP53BP1, BTG3, PKD1L2, SNCAIP, RP11-126O22.1, ACTBP8, MAPK10, EML6, CCDC38, MEGF11, SIGLEC11, SCHIP1, CREBL2, KATNAL1, RP11-556O9.4, WSB1,
FANCL, SLC25A51, LYPLAL1, ZNF138, AC092835.2, ZNF134, DPYSL2, CTD-2542C24.2, ZFP3, WDHD1, GID4, RASA1, TRIM45, MTCYBP14, TCF4, FSD1L, VWA7, RP4-635E18.9, MLLT11, AC000095.9, FNBP1L, PPP2R3A, USP32P3, XPO1, LRRC40,
AK6P1, MTERF1, NAP1L1P2, BCAS2, ZNF254, NEK1, RGPD1, SPG7, RP11-651P23.2, PCMTD2, MORF4, ATL1, UBE2D1, MARCKS, AK7, ZNF92, ZNF84, RO60, RP11-406H23.5, SYCP3, KLHL5, CNTNAP3P2, RAB18, HORMAD1, BNIP3,
MTERF2, RP11-268I9.1, TBPL2, CD200, NCBP2, C1orf167, ZNF200, ZNF568, CLMP, FAM110B, SMN2, PDS5B, ANO5, IMPACT, N4BP2L2, HMGB1P47, AMN1, CTD-3105H18.14, CNN3, SNAPC1, ZNF573, FBXO21, RP11-507M3.1, MTHFD2L, GPBP1,
ZDHHC15, ARHGAP42, GPM6B, ZNF626, GEMIN2, FBXO25, RP1-27O5.3, MARCHF6, LDLRAD3, AAMDC, RP11-460G11.2, SLC10A7, ZNF721, NREP, RP11-288K12.1, PAIP2, ZEB2, PFN1P8, IFT88, CAMLG, CXADR, AC005682.6, IDI1, SLC25A16, POLR3B,
FKBP4P1, GPR12, CDH10, PSPHP1, ZFP82, FANCD2P2, LNPK, AC011043.1, ZNF566, ZNF33BP1, NOXRED1, RP4-593M8.1, ZNF197, GNG2, TLCD5, SIGLEC8, ATXN2, SLC25A34, GPHN, SDCBP, RAB9B, FAM171B, RP11-381E24.1, FKBP14, ASXL3,
PMP2, STARD3NL, SUCLA2, GSTA4, STAU2, LIPG, SOX11, CYCSP34, BTF3L4, SRP9, BMS1P1, TSG101, MDH1B, THAP6, TSPYL1, POU5F2, MSMO1, CCDC27, PPEF1, DNAJB14, STRN3, AASDHPPT, CCDC32, SEPSECS, CTD-2192J16.24,
ATG12, ACOXL, SMAD9, ZNF529, DUSP12, ENOPH1, NUDT12, CFAP92, CTD-2301A4.3, SNX13, CTC-281F24.3, ZNF540, CIBAR1, JAKMIP2, STK33P1, LLNLF-187D8.1, WNK3, SRGAP2B, GLRA2, IZUMO2, ANKRD46, SOX4, DUTP7, CA15P1
